Gerbillus gerbillus: curated Gene Ontology annotations
Source: UniProt-GOA
Evidence codes: ISS sequence or structural similarity

cytochrome-c oxidase activity (molecular function, GO:0004129)
- MT-CO2 (Cytochrome c oxidase subunit 2): enables, ISS; contributes to, ISS

mitochondrial inner membrane (cellular component, GO:0005743)
- MT-CO2: located in, ISS

respiratory chain complex IV (cellular component, GO:0045277)
- MT-CO2: part of, ISS
